Organism: Xenopus tropicalis
Source: Gene Ontology annotations
Aspect: biological process
Evidence codes: IEA electronic annotation

Genes annotated directly (2):
- ambn (ameloblastin): acts upstream of or within, IEA
- eda (ectodysplasin A): acts upstream of or within, IEA

Further genes annotated to more specific terms (6):
amelx fam20a fam20a.2 fam20c LOC100494742 mmp20

GO term: odontogenesis of dentin-containing tooth
The process whose specific outcome is the progression of a dentin-containing tooth over time, from its formation to the mature structure. A dentin-containing tooth is a hard, bony organ borne on the jaw or other bone of a vertebrate, and is composed mainly of dentin, a dense calcified substance, covered by a layer of enamel.
Identifier: GO:0042475
Synonyms: odontogenesis of dentine-containing teeth; odontogenesis of dentine-containing tooth
Parent terms: is a odontogenesis
Child terms with annotated genes: amelogenesis (6)
